Organism: Homo sapiens
Source: Enrichr library Rare Diseases AutoRIF ARCHS4 Predictions
Set type: genes associated with a disease
Resource: https://amp.pharm.mssm.edu/geneshot/

Genes (200):
ABCD1, ACOD1, ACP2, ACP5, ADA2, ADORA2A, ADPRH, AMPD3, AP5B1, ARAP1, ARHGAP31, ARHGEF11, ARHGEF2, BCL3, C1QA, C1QC, C3AR1, C5AR1, CAPG, CAPZB, CCL3, CCL3L3, CCR1, CCR5, CCRL2,
CD14, CD163, CD274, CD4, CD40, CD68, CEBPB, CH507-9B2.1, CHMP4B, CMKLR1, CREG1, CSF1R, CTSA, CTSB, CTSD, CTSH, CTSL, CTSZ, CXCL16, CXCL3, CYBA, DHX58, DRAM1, EFHD2, EHD1,
ELF4, ELL, EMILIN2, FCER1G, FCGRT, FERMT3, FFAR3, FLVCR2, FOLR2, FOSL2, FTH1, FTL, FURIN, GAA, GAK, GBP2, GM2A, GNAI2, GPR132, GPR84, GRAMD1A, GRINA, GRN, HCK, HELZ2,
HEXB, HK3, HLA-A, ICAM1, IER3, IFI30, IFI35, IFNGR2, IL10, IL10RA, IL15RA, IL1B, IL1RN, IL27, IRAK2, IRF5, ITGAX, KCNQ1, KMO, LACTB, LAMP1, LAPTM5, LGALS9, LGMN, LILRB1,
LILRB2, LILRB3, LILRB4, LILRB5, LITAF, MAN2B1, MAP2K3, MAPKAPK2, METRNL, MGAT1, MMP19, MMP9, MOB3C, MSC, MYO9B, NCF2, NFKB1, NFKB2, NFKBIE, NINJ1, NIPAL4, NPC2, NPL, NR1H3, NUCB1,
OASL, OGFR, OSCAR, PFKFB3, PIK3AP1, PIK3R5, PILRA, PIM3, PLAUR, PLD3, PLEKHM2, PLEKHO1, PLEKHO2, PML, PPP1R18, PRKCD, PSAP, PTGS2, PTPN1, RAB20, RAB35, RAB5C, RAB7B, RAPGEF1, RELB,
RHOG, RNASE1, RNF19B, SBNO2, SDF4, SIGLEC1, SIGLEC9, SIRPA, SLAMF1, SLAMF7, SLC15A3, SLC2A6, SLC43A2, SLC49A3, SOCS1, SOCS3, SOD2, SPHK1, SPI1, SPSB1, SQOR, SRC, STAB1, STAT5A, STK40,
STX11, STXBP2, TAP1, TCIRG1, TICAM1, TLR2, TMBIM1, TMEM127, TNF, TNFAIP2, TNFRSF14, TNFRSF1B, TNIP1, TOM1, TPP1, TRAF1, TRIM25, TRIP10, TYMP, TYROBP, UNC93B1, USF2, VASP, VSIG4, ZC3H12A

Gene set: Cat scratch disease
